Huntington disease (part 2 of 2)
Homo sapiens, miEAA, KEGG mature

microRNAs, continued:
hsa-miR-4716-5p, hsa-miR-4717-3p, hsa-miR-4717-5p, hsa-miR-4719, hsa-miR-4720-3p, hsa-miR-4722-3p, hsa-miR-4722-5p, hsa-miR-4723-3p, hsa-miR-4723-5p, hsa-miR-4724-3p, hsa-miR-4724-5p, hsa-miR-4725-3p, hsa-miR-4726-3p, hsa-miR-4726-5p, hsa-miR-4727-5p, hsa-miR-4728-5p, hsa-miR-4731-3p, hsa-miR-4731-5p, hsa-miR-4732-3p, hsa-miR-4732-5p, hsa-miR-4733-3p, hsa-miR-4733-5p, hsa-miR-4735-3p, hsa-miR-4735-5p, hsa-miR-4736,
hsa-miR-4738-3p, hsa-miR-4739, hsa-miR-4740-3p, hsa-miR-4741, hsa-miR-4742-3p, hsa-miR-4742-5p, hsa-miR-4743-5p, hsa-miR-4745-5p, hsa-miR-4746-3p, hsa-miR-4747-5p, hsa-miR-4749-3p, hsa-miR-4750-5p, hsa-miR-4751, hsa-miR-4752, hsa-miR-4753-3p, hsa-miR-4753-5p, hsa-miR-4755-3p, hsa-miR-4755-5p, hsa-miR-4756-3p, hsa-miR-4756-5p, hsa-miR-4757-5p, hsa-miR-4758-3p, hsa-miR-4758-5p, hsa-miR-4760-3p, hsa-miR-4760-5p,
hsa-miR-4762-3p, hsa-miR-4762-5p, hsa-miR-4763-3p, hsa-miR-4764-5p, hsa-miR-4765, hsa-miR-4766-5p, hsa-miR-4767, hsa-miR-4768-3p, hsa-miR-4768-5p, hsa-miR-4769-3p, hsa-miR-4769-5p, hsa-miR-4770, hsa-miR-4772-3p, hsa-miR-4772-5p, hsa-miR-4773, hsa-miR-4775, hsa-miR-4776-3p, hsa-miR-4777-3p, hsa-miR-4777-5p, hsa-miR-4778-3p, hsa-miR-4778-5p, hsa-miR-4779, hsa-miR-4780, hsa-miR-4781-3p, hsa-miR-4781-5p,
hsa-miR-4783-3p, hsa-miR-4784, hsa-miR-4785, hsa-miR-4786-3p, hsa-miR-4786-5p, hsa-miR-4789-3p, hsa-miR-4789-5p, hsa-miR-4790-3p, hsa-miR-4793-3p, hsa-miR-4793-5p, hsa-miR-4795-3p, hsa-miR-4795-5p, hsa-miR-4796-3p, hsa-miR-4797-3p, hsa-miR-4797-5p, hsa-miR-4799-5p, hsa-miR-4800-5p, hsa-miR-4801, hsa-miR-4802-3p, hsa-miR-4802-5p, hsa-miR-4803, hsa-miR-483-3p, hsa-miR-483-5p, hsa-miR-484, hsa-miR-485-3p,
hsa-miR-485-5p, hsa-miR-486-3p, hsa-miR-486-5p, hsa-miR-487a-3p, hsa-miR-487a-5p, hsa-miR-487b-5p, hsa-miR-488-3p, hsa-miR-488-5p, hsa-miR-490-3p, hsa-miR-490-5p, hsa-miR-491-3p, hsa-miR-491-5p, hsa-miR-493-3p, hsa-miR-493-5p, hsa-miR-494-3p, hsa-miR-495-3p, hsa-miR-495-5p, hsa-miR-496, hsa-miR-497-3p, hsa-miR-497-5p, hsa-miR-498-5p, hsa-miR-4999-3p, hsa-miR-499a-3p, hsa-miR-499a-5p, hsa-miR-499b-3p,
hsa-miR-5000-5p, hsa-miR-5001-3p, hsa-miR-5001-5p, hsa-miR-5002-5p, hsa-miR-5003-3p, hsa-miR-5003-5p, hsa-miR-5004-5p, hsa-miR-5006-3p, hsa-miR-5007-3p, hsa-miR-5007-5p, hsa-miR-5008-3p, hsa-miR-5008-5p, hsa-miR-500a-3p, hsa-miR-500a-5p, hsa-miR-500b-5p, hsa-miR-501-3p, hsa-miR-501-5p, hsa-miR-5010-3p, hsa-miR-5010-5p, hsa-miR-5011-3p, hsa-miR-5011-5p, hsa-miR-502-3p, hsa-miR-502-5p, hsa-miR-503-3p, hsa-miR-503-5p,
hsa-miR-504-3p, hsa-miR-504-5p, hsa-miR-505-3p, hsa-miR-505-5p, hsa-miR-506-3p, hsa-miR-506-5p, hsa-miR-507, hsa-miR-508-5p, hsa-miR-5087, hsa-miR-5088-3p, hsa-miR-5089-5p, hsa-miR-509-3-5p, hsa-miR-509-5p, hsa-miR-5091, hsa-miR-5093, hsa-miR-5094, hsa-miR-510-3p, hsa-miR-510-5p, hsa-miR-511-3p, hsa-miR-512-3p, hsa-miR-512-5p, hsa-miR-513a-3p, hsa-miR-513a-5p, hsa-miR-513b-3p, hsa-miR-513b-5p,
hsa-miR-513c-3p, hsa-miR-513c-5p, hsa-miR-514a-5p, hsa-miR-514b-5p, hsa-miR-515-5p, hsa-miR-516a-3p, hsa-miR-516b-3p, hsa-miR-517-5p, hsa-miR-5186, hsa-miR-5187-5p, hsa-miR-5189-3p, hsa-miR-5189-5p, hsa-miR-518a-5p, hsa-miR-518c-3p, hsa-miR-518d-5p, hsa-miR-518e-5p, hsa-miR-518f-5p, hsa-miR-5190, hsa-miR-5191, hsa-miR-5192, hsa-miR-5193, hsa-miR-5194, hsa-miR-5195-3p, hsa-miR-5195-5p, hsa-miR-5196-3p,
hsa-miR-5196-5p, hsa-miR-5197-3p, hsa-miR-5197-5p, hsa-miR-519a-3p, hsa-miR-519a-5p, hsa-miR-519b-3p, hsa-miR-519b-5p, hsa-miR-519c-3p, hsa-miR-519c-5p, hsa-miR-519d-3p, hsa-miR-519d-5p, hsa-miR-519e-5p, hsa-miR-520a-3p, hsa-miR-520a-5p, hsa-miR-520b-3p, hsa-miR-520c-3p, hsa-miR-520c-5p, hsa-miR-520d-3p, hsa-miR-520d-5p, hsa-miR-520e-3p, hsa-miR-520f-3p, hsa-miR-520f-5p, hsa-miR-520g-3p, hsa-miR-520h, hsa-miR-521,
hsa-miR-522-3p, hsa-miR-522-5p, hsa-miR-523-5p, hsa-miR-524-5p, hsa-miR-525-5p, hsa-miR-526a-5p, hsa-miR-526b-3p, hsa-miR-526b-5p, hsa-miR-527, hsa-miR-532-3p, hsa-miR-532-5p, hsa-miR-539-3p, hsa-miR-539-5p, hsa-miR-541-3p, hsa-miR-541-5p, hsa-miR-542-3p, hsa-miR-543, hsa-miR-544a, hsa-miR-544b, hsa-miR-545-3p, hsa-miR-545-5p, hsa-miR-548a-3p, hsa-miR-548a-5p, hsa-miR-548aa, hsa-miR-548ab,
hsa-miR-548ac, hsa-miR-548ad-5p, hsa-miR-548ae-3p, hsa-miR-548ae-5p, hsa-miR-548ag, hsa-miR-548ah-3p, hsa-miR-548ah-5p, hsa-miR-548ai, hsa-miR-548aj-3p, hsa-miR-548aj-5p, hsa-miR-548ak, hsa-miR-548am-3p, hsa-miR-548am-5p, hsa-miR-548an, hsa-miR-548ao-3p, hsa-miR-548ao-5p, hsa-miR-548ap-3p, hsa-miR-548ap-5p, hsa-miR-548aq-3p, hsa-miR-548aq-5p, hsa-miR-548ar-3p, hsa-miR-548ar-5p, hsa-miR-548as-3p, hsa-miR-548as-5p, hsa-miR-548at-3p,
hsa-miR-548at-5p, hsa-miR-548au-3p, hsa-miR-548au-5p, hsa-miR-548av-3p, hsa-miR-548av-5p, hsa-miR-548aw, hsa-miR-548ax, hsa-miR-548ay-3p, hsa-miR-548ay-5p, hsa-miR-548az-3p, hsa-miR-548b-3p, hsa-miR-548b-5p, hsa-miR-548ba, hsa-miR-548bb-3p, hsa-miR-548bb-5p, hsa-miR-548c-3p, hsa-miR-548c-5p, hsa-miR-548d-3p, hsa-miR-548d-5p, hsa-miR-548e-3p, hsa-miR-548e-5p, hsa-miR-548f-3p, hsa-miR-548f-5p, hsa-miR-548g-3p, hsa-miR-548g-5p,
hsa-miR-548h-3p, hsa-miR-548h-5p, hsa-miR-548i, hsa-miR-548j-3p, hsa-miR-548j-5p, hsa-miR-548k, hsa-miR-548l, hsa-miR-548n, hsa-miR-548o-3p, hsa-miR-548o-5p, hsa-miR-548p, hsa-miR-548s, hsa-miR-548t-3p, hsa-miR-548u, hsa-miR-548w, hsa-miR-548x-3p, hsa-miR-548x-5p, hsa-miR-548y, hsa-miR-548z, hsa-miR-549a-3p, hsa-miR-550a-3-5p, hsa-miR-550a-3p, hsa-miR-550a-5p, hsa-miR-550b-2-5p, hsa-miR-550b-3p,
hsa-miR-551b-5p, hsa-miR-552-3p, hsa-miR-552-5p, hsa-miR-555, hsa-miR-556-5p, hsa-miR-557, hsa-miR-5571-3p, hsa-miR-5571-5p, hsa-miR-5572, hsa-miR-5579-3p, hsa-miR-5579-5p, hsa-miR-558, hsa-miR-5580-3p, hsa-miR-5581-5p, hsa-miR-5582-5p, hsa-miR-5583-3p, hsa-miR-5585-3p, hsa-miR-5586-3p, hsa-miR-5586-5p, hsa-miR-5587-3p, hsa-miR-5588-3p, hsa-miR-5589-3p, hsa-miR-5589-5p, hsa-miR-559, hsa-miR-5590-3p,
hsa-miR-5590-5p, hsa-miR-5591-3p, hsa-miR-561-5p, hsa-miR-562, hsa-miR-564, hsa-miR-567, hsa-miR-568, hsa-miR-5680, hsa-miR-5681a, hsa-miR-5681b, hsa-miR-5682, hsa-miR-5683, hsa-miR-5684, hsa-miR-5687, hsa-miR-5688, hsa-miR-5689, hsa-miR-569, hsa-miR-5690, hsa-miR-5691, hsa-miR-5692a, hsa-miR-5692b, hsa-miR-5692c, hsa-miR-5693, hsa-miR-5694, hsa-miR-5696,
hsa-miR-5697, hsa-miR-5698, hsa-miR-5699-5p, hsa-miR-570-5p, hsa-miR-5700, hsa-miR-5701, hsa-miR-5702, hsa-miR-5703, hsa-miR-5704, hsa-miR-571, hsa-miR-5739, hsa-miR-574-3p, hsa-miR-574-5p, hsa-miR-575, hsa-miR-576-5p, hsa-miR-577, hsa-miR-578, hsa-miR-5787, hsa-miR-579-3p, hsa-miR-580-3p, hsa-miR-580-5p, hsa-miR-582-3p, hsa-miR-582-5p, hsa-miR-583, hsa-miR-584-3p,
hsa-miR-584-5p, hsa-miR-586, hsa-miR-588, hsa-miR-589-5p, hsa-miR-590-3p, hsa-miR-590-5p, hsa-miR-591, hsa-miR-592, hsa-miR-593-3p, hsa-miR-593-5p, hsa-miR-595, hsa-miR-597-3p, hsa-miR-597-5p, hsa-miR-599, hsa-miR-601, hsa-miR-602, hsa-miR-603, hsa-miR-605-3p, hsa-miR-605-5p, hsa-miR-607, hsa-miR-6072, hsa-miR-6073, hsa-miR-6074, hsa-miR-6076, hsa-miR-6077,
hsa-miR-6078, hsa-miR-6079, hsa-miR-608, hsa-miR-6080, hsa-miR-6081, hsa-miR-6082, hsa-miR-6083, hsa-miR-6086, hsa-miR-6088, hsa-miR-6089, hsa-miR-609, hsa-miR-6090, hsa-miR-610, hsa-miR-612, hsa-miR-6124, hsa-miR-6126, hsa-miR-6127, hsa-miR-6128, hsa-miR-6129, hsa-miR-613, hsa-miR-6130, hsa-miR-6131, hsa-miR-6132, hsa-miR-6133, hsa-miR-6134,
hsa-miR-614, hsa-miR-615-3p, hsa-miR-616-3p, hsa-miR-616-5p, hsa-miR-6165, hsa-miR-617, hsa-miR-619-5p, hsa-miR-620, hsa-miR-621, hsa-miR-622, hsa-miR-623, hsa-miR-624-3p, hsa-miR-625-5p, hsa-miR-627-3p, hsa-miR-627-5p, hsa-miR-628-3p, hsa-miR-629-3p, hsa-miR-629-5p, hsa-miR-630, hsa-miR-632, hsa-miR-633, hsa-miR-634, hsa-miR-635, hsa-miR-636, hsa-miR-637,
hsa-miR-638, hsa-miR-640, hsa-miR-641, hsa-miR-642a-3p, hsa-miR-642a-5p, hsa-miR-642b-3p, hsa-miR-643, hsa-miR-644a, hsa-miR-645, hsa-miR-646, hsa-miR-649, hsa-miR-6499-3p, hsa-miR-6499-5p, hsa-miR-650, hsa-miR-6500-3p, hsa-miR-6500-5p, hsa-miR-6501-3p, hsa-miR-6501-5p, hsa-miR-6502-3p, hsa-miR-6502-5p, hsa-miR-6504-3p, hsa-miR-6504-5p, hsa-miR-6505-3p, hsa-miR-6505-5p, hsa-miR-6506-5p,
hsa-miR-6507-3p, hsa-miR-6508-3p, hsa-miR-6508-5p, hsa-miR-6509-3p, hsa-miR-6509-5p, hsa-miR-651-3p, hsa-miR-651-5p, hsa-miR-6510-5p, hsa-miR-6511a-5p, hsa-miR-6511b-5p, hsa-miR-6512-3p, hsa-miR-6512-5p, hsa-miR-6513-3p, hsa-miR-6513-5p, hsa-miR-6514-3p, hsa-miR-6514-5p, hsa-miR-6515-3p, hsa-miR-6515-5p, hsa-miR-6516-5p, hsa-miR-652-3p, hsa-miR-652-5p, hsa-miR-653-3p, hsa-miR-653-5p, hsa-miR-654-5p, hsa-miR-655-3p,
hsa-miR-655-5p, hsa-miR-656-3p, hsa-miR-656-5p, hsa-miR-657, hsa-miR-659-3p, hsa-miR-660-3p, hsa-miR-661, hsa-miR-662, hsa-miR-663a, hsa-miR-663b, hsa-miR-664a-3p, hsa-miR-664b-3p, hsa-miR-665, hsa-miR-668-5p, hsa-miR-670-3p, hsa-miR-670-5p, hsa-miR-671-3p, hsa-miR-671-5p, hsa-miR-6715b-3p, hsa-miR-6715b-5p, hsa-miR-6716-5p, hsa-miR-6717-5p, hsa-miR-6718-5p, hsa-miR-6719-3p, hsa-miR-6720-3p,
hsa-miR-6720-5p, hsa-miR-6721-5p, hsa-miR-6722-3p, hsa-miR-6722-5p, hsa-miR-6727-3p, hsa-miR-6728-3p, hsa-miR-6728-5p, hsa-miR-6729-3p, hsa-miR-6729-5p, hsa-miR-6730-3p, hsa-miR-6730-5p, hsa-miR-6731-3p, hsa-miR-6731-5p, hsa-miR-6732-3p, hsa-miR-6732-5p, hsa-miR-6733-3p, hsa-miR-6733-5p, hsa-miR-6734-3p, hsa-miR-6734-5p, hsa-miR-6735-3p, hsa-miR-6735-5p, hsa-miR-6736-5p, hsa-miR-6737-3p, hsa-miR-6737-5p, hsa-miR-6738-3p,
hsa-miR-6738-5p, hsa-miR-6739-3p, hsa-miR-6739-5p, hsa-miR-6741-3p, hsa-miR-6741-5p, hsa-miR-6742-3p, hsa-miR-6742-5p, hsa-miR-6743-5p, hsa-miR-6744-3p, hsa-miR-6744-5p, hsa-miR-6745, hsa-miR-6746-5p, hsa-miR-6747-3p, hsa-miR-6747-5p, hsa-miR-6748-5p, hsa-miR-6749-3p, hsa-miR-675-3p, hsa-miR-6750-5p, hsa-miR-6751-3p, hsa-miR-6751-5p, hsa-miR-6752-3p, hsa-miR-6752-5p, hsa-miR-6753-3p, hsa-miR-6753-5p, hsa-miR-6754-5p,
hsa-miR-6755-5p, hsa-miR-6756-3p, hsa-miR-6756-5p, hsa-miR-6757-3p, hsa-miR-6757-5p, hsa-miR-6758-3p, hsa-miR-6758-5p, hsa-miR-6759-5p, hsa-miR-676-3p, hsa-miR-676-5p, hsa-miR-6760-5p, hsa-miR-6761-5p, hsa-miR-6763-5p, hsa-miR-6764-5p, hsa-miR-6765-3p, hsa-miR-6765-5p, hsa-miR-6766-5p, hsa-miR-6767-3p, hsa-miR-6768-3p, hsa-miR-6768-5p, hsa-miR-6769a-3p, hsa-miR-6769a-5p, hsa-miR-6769b-3p, hsa-miR-6769b-5p, hsa-miR-6770-5p,
hsa-miR-6771-3p, hsa-miR-6771-5p, hsa-miR-6772-5p, hsa-miR-6773-3p, hsa-miR-6774-3p, hsa-miR-6774-5p, hsa-miR-6775-3p, hsa-miR-6776-3p, hsa-miR-6776-5p, hsa-miR-6778-3p, hsa-miR-6778-5p, hsa-miR-6779-3p, hsa-miR-6779-5p, hsa-miR-6780a-3p, hsa-miR-6780a-5p, hsa-miR-6780b-3p, hsa-miR-6780b-5p, hsa-miR-6781-3p, hsa-miR-6781-5p, hsa-miR-6782-5p, hsa-miR-6783-3p, hsa-miR-6783-5p, hsa-miR-6784-5p, hsa-miR-6785-5p, hsa-miR-6786-5p,
hsa-miR-6787-3p, hsa-miR-6787-5p, hsa-miR-6788-5p, hsa-miR-6790-3p, hsa-miR-6790-5p, hsa-miR-6791-3p, hsa-miR-6791-5p, hsa-miR-6792-3p, hsa-miR-6793-3p, hsa-miR-6794-3p, hsa-miR-6794-5p, hsa-miR-6795-3p, hsa-miR-6795-5p, hsa-miR-6796-3p, hsa-miR-6796-5p, hsa-miR-6797-3p, hsa-miR-6797-5p, hsa-miR-6798-5p, hsa-miR-6799-3p, hsa-miR-6799-5p, hsa-miR-6800-3p, hsa-miR-6801-3p, hsa-miR-6801-5p, hsa-miR-6803-5p, hsa-miR-6804-3p,
hsa-miR-6804-5p, hsa-miR-6805-3p, hsa-miR-6805-5p, hsa-miR-6806-3p, hsa-miR-6806-5p, hsa-miR-6807-3p, hsa-miR-6807-5p, hsa-miR-6808-3p, hsa-miR-6808-5p, hsa-miR-6809-3p, hsa-miR-6809-5p, hsa-miR-6810-3p, hsa-miR-6810-5p, hsa-miR-6811-3p, hsa-miR-6811-5p, hsa-miR-6812-3p, hsa-miR-6812-5p, hsa-miR-6814-5p, hsa-miR-6815-3p, hsa-miR-6815-5p, hsa-miR-6816-3p, hsa-miR-6816-5p, hsa-miR-6817-3p, hsa-miR-6818-3p, hsa-miR-6818-5p,
hsa-miR-6819-3p, hsa-miR-6819-5p, hsa-miR-6820-3p, hsa-miR-6820-5p, hsa-miR-6821-3p, hsa-miR-6822-5p, hsa-miR-6823-5p, hsa-miR-6825-5p, hsa-miR-6826-3p, hsa-miR-6826-5p, hsa-miR-6827-3p, hsa-miR-6828-5p, hsa-miR-6829-3p, hsa-miR-6829-5p, hsa-miR-6831-5p, hsa-miR-6832-3p, hsa-miR-6832-5p, hsa-miR-6833-3p, hsa-miR-6833-5p, hsa-miR-6834-3p, hsa-miR-6834-5p, hsa-miR-6835-3p, hsa-miR-6835-5p, hsa-miR-6836-3p, hsa-miR-6836-5p,
hsa-miR-6837-3p, hsa-miR-6837-5p, hsa-miR-6838-5p, hsa-miR-6840-3p, hsa-miR-6841-5p, hsa-miR-6842-3p, hsa-miR-6842-5p, hsa-miR-6843-3p, hsa-miR-6844, hsa-miR-6845-3p, hsa-miR-6846-3p, hsa-miR-6846-5p, hsa-miR-6847-3p, hsa-miR-6847-5p, hsa-miR-6848-3p, hsa-miR-6848-5p, hsa-miR-6849-3p, hsa-miR-6849-5p, hsa-miR-6851-3p, hsa-miR-6851-5p, hsa-miR-6852-3p, hsa-miR-6852-5p, hsa-miR-6853-3p, hsa-miR-6853-5p, hsa-miR-6854-5p,
hsa-miR-6855-5p, hsa-miR-6856-5p, hsa-miR-6858-3p, hsa-miR-6858-5p, hsa-miR-6859-3p, hsa-miR-6859-5p, hsa-miR-6860, hsa-miR-6861-3p, hsa-miR-6861-5p, hsa-miR-6862-5p, hsa-miR-6864-3p, hsa-miR-6864-5p, hsa-miR-6865-3p, hsa-miR-6865-5p, hsa-miR-6866-3p, hsa-miR-6866-5p, hsa-miR-6867-3p, hsa-miR-6867-5p, hsa-miR-6868-3p, hsa-miR-6869-5p, hsa-miR-6870-3p, hsa-miR-6870-5p, hsa-miR-6871-3p, hsa-miR-6871-5p, hsa-miR-6872-3p,
hsa-miR-6873-3p, hsa-miR-6873-5p, hsa-miR-6874-3p, hsa-miR-6874-5p, hsa-miR-6875-3p, hsa-miR-6875-5p, hsa-miR-6876-5p, hsa-miR-6877-3p, hsa-miR-6877-5p, hsa-miR-6878-3p, hsa-miR-6878-5p, hsa-miR-6879-5p, hsa-miR-6880-5p, hsa-miR-6881-3p, hsa-miR-6881-5p, hsa-miR-6882-5p, hsa-miR-6883-3p, hsa-miR-6883-5p, hsa-miR-6884-5p, hsa-miR-6885-3p, hsa-miR-6885-5p, hsa-miR-6886-3p, hsa-miR-6887-3p, hsa-miR-6887-5p, hsa-miR-6888-5p,
hsa-miR-6889-3p, hsa-miR-6890-3p, hsa-miR-6890-5p, hsa-miR-6891-3p, hsa-miR-6891-5p, hsa-miR-6892-3p, hsa-miR-6892-5p, hsa-miR-6893-5p, hsa-miR-6894-5p, hsa-miR-6895-3p, hsa-miR-6895-5p, hsa-miR-7-1-3p, hsa-miR-7-2-3p, hsa-miR-7-5p, hsa-miR-708-3p, hsa-miR-708-5p, hsa-miR-7106-5p, hsa-miR-7107-3p, hsa-miR-7107-5p, hsa-miR-7108-3p, hsa-miR-7108-5p, hsa-miR-7109-3p, hsa-miR-7109-5p, hsa-miR-711, hsa-miR-7110-3p,
hsa-miR-7110-5p, hsa-miR-7111-3p, hsa-miR-7111-5p, hsa-miR-7112-3p, hsa-miR-7113-3p, hsa-miR-7113-5p, hsa-miR-7114-5p, hsa-miR-7150, hsa-miR-7151-3p, hsa-miR-7151-5p, hsa-miR-7152-3p, hsa-miR-7152-5p, hsa-miR-7153-3p, hsa-miR-7154-3p, hsa-miR-7154-5p, hsa-miR-7155-3p, hsa-miR-7155-5p, hsa-miR-7156-3p, hsa-miR-7156-5p, hsa-miR-7157-3p, hsa-miR-7157-5p, hsa-miR-7158-3p, hsa-miR-7159-3p, hsa-miR-7159-5p, hsa-miR-7160-3p,
hsa-miR-7160-5p, hsa-miR-7161-5p, hsa-miR-7162-3p, hsa-miR-7162-5p, hsa-miR-744-3p, hsa-miR-744-5p, hsa-miR-7515, hsa-miR-758-5p, hsa-miR-759, hsa-miR-760, hsa-miR-761, hsa-miR-762, hsa-miR-764, hsa-miR-765, hsa-miR-766-3p, hsa-miR-766-5p, hsa-miR-767-3p, hsa-miR-767-5p, hsa-miR-769-3p, hsa-miR-769-5p, hsa-miR-7703, hsa-miR-7704, hsa-miR-7705, hsa-miR-7843-3p, hsa-miR-7843-5p,
hsa-miR-7844-5p, hsa-miR-7845-5p, hsa-miR-7846-3p, hsa-miR-7847-3p, hsa-miR-7850-5p, hsa-miR-7851-3p, hsa-miR-7852-3p, hsa-miR-7853-5p, hsa-miR-7854-3p, hsa-miR-7855-5p, hsa-miR-7973, hsa-miR-7974, hsa-miR-7975, hsa-miR-7976, hsa-miR-7977, hsa-miR-802, hsa-miR-8052, hsa-miR-8053, hsa-miR-8054, hsa-miR-8055, hsa-miR-8057, hsa-miR-8059, hsa-miR-8060, hsa-miR-8061, hsa-miR-8062,
hsa-miR-8063, hsa-miR-8064, hsa-miR-8065, hsa-miR-8067, hsa-miR-8068, hsa-miR-8071, hsa-miR-8072, hsa-miR-8073, hsa-miR-8076, hsa-miR-8077, hsa-miR-8079, hsa-miR-8080, hsa-miR-8081, hsa-miR-8082, hsa-miR-8084, hsa-miR-8085, hsa-miR-8086, hsa-miR-8087, hsa-miR-8089, hsa-miR-8485, hsa-miR-873-3p, hsa-miR-873-5p, hsa-miR-874-3p, hsa-miR-875-3p, hsa-miR-875-5p,
hsa-miR-876-3p, hsa-miR-876-5p, hsa-miR-877-3p, hsa-miR-877-5p, hsa-miR-885-3p, hsa-miR-885-5p, hsa-miR-887-5p, hsa-miR-888-5p, hsa-miR-889-3p, hsa-miR-889-5p, hsa-miR-890, hsa-miR-891a-3p, hsa-miR-891a-5p, hsa-miR-891b, hsa-miR-892a, hsa-miR-892b, hsa-miR-892c-3p, hsa-miR-892c-5p, hsa-miR-9-3p, hsa-miR-9-5p, hsa-miR-921, hsa-miR-922, hsa-miR-924, hsa-miR-92a-1-5p, hsa-miR-92a-2-5p,
hsa-miR-92a-3p, hsa-miR-92b-3p, hsa-miR-93-3p, hsa-miR-93-5p, hsa-miR-933, hsa-miR-935, hsa-miR-936, hsa-miR-937-5p, hsa-miR-939-3p, hsa-miR-939-5p, hsa-miR-940, hsa-miR-942-5p, hsa-miR-944, hsa-miR-9500, hsa-miR-96-3p, hsa-miR-96-5p, hsa-miR-98-3p, hsa-miR-98-5p, hsa-miR-99a-3p, hsa-miR-99a-5p, hsa-miR-99b-3p, hsa-miR-99b-5p
